Organism: Homo sapiens
Source: DGIdb

Targets (6):
- BIRC5 (baculoviral IAP repeat containing 5): NCI
- CYP1A2 (cytochrome P450 family 1 subfamily A member 2): DTC
- CYP2C19 (cytochrome P450 family 2 subfamily C member 19): DTC
- CYP2C9 (cytochrome P450 family 2 subfamily C member 9): DTC
- CYP2D6 (cytochrome P450 family 2 subfamily D member 6 (gene/pseudogene)): DTC
- CYP3A4 (cytochrome P450 family 3 subfamily A member 4): DTC

Compound: PLICAMYCIN
